Organism: Rattus norvegicus
Source: Gene Ontology annotations
Aspect: biological process
Evidence codes: IBA biological aspect of ancestor; IEA electronic annotation; ISO sequence orthology

Genes annotated directly (10):
- Bloc1s6 (biogenesis of lysosomal organelles complex 1 subunit 6): involved in, IEA
- Dct (dopachrome tautomerase): acts upstream of or within, ISO | involved in, IBA
- Ednra (endothelin receptor type A): involved in, IBA
- Ednrb (endothelin receptor type B): acts upstream of or within, ISO | involved in, IBA
- Hps5 (HPS5, biogenesis of lysosomal organelles complex 2 subunit 2): involved in, IBA
- Mitf (melanocyte inducing transcription factor): involved in, ISO
- Slc45a2 (solute carrier family 45, member 2): acts upstream of or within, ISO | involved in, IBA; ISO
- Tyr (tyrosinase): involved in, IEA; ISO
- Vps33a (VPS33A core subunit of CORVET and HOPS complexes): involved in, ISO
- Zeb2 (zinc finger E-box binding homeobox 2): involved in, ISO

Genes annotated directly: acts upstream of or within, ISO (12):
Bloc1s5, Bloc1s3, Mreg, Myo5a, Pax3, Bcl2, Oca2, Bcl2l11, Gna11, Zic2, Kit, Gnaq

Further genes annotated to more specific terms (29):
- Sox10 (SRY-box transcription factor 10)
- Ankrd27 (ankyrin repeat domain 27)
- Adamts20 (ADAM metallopeptidase with thrombospondin type 1 motif, 20)
- Tyrp1 (tyrosinase-related protein 1)
- Hps4 (HPS4, biogenesis of lysosomal organelles complex 3 subunit 2)
- Hps1 (HPS1, biogenesis of lysosomal organelles complex 3 subunit 1)
- Mlph (melanophilin)
- Ap3d1 (adaptor related protein complex 3 subunit delta 1)
- Cited1 (Cbp/p300 interacting transactivator with ED-rich tail 1)
- Edn3 (endothelin 3)
- Gli3 (GLI family zinc finger 3)
- Mef2c (myocyte enhancer factor 2C)
- Adamts9 (ADAM metallopeptidase with thrombospondin type 1 motif, 9)
- Ap1m1 (adaptor related protein complex 1 subunit mu 1)
- Rab27a (RAB27A, member RAS oncogene family)
- Lrmda (leucine rich melanocyte differentiation associated)
- Atp6ap2 (ATPase H+ transporting accessory protein 2)
- Enpp1 (ectonucleotide pyrophosphatase/phosphodiesterase 1)
- Vhl (von Hippel-Lindau tumor suppressor)
- Grk3 (G protein-coupled receptor kinase 3)
- AABR07028902.1
- Rab38 (RAB38, member RAS oncogene family)
- Hps3 (HPS3, biogenesis of lysosomal organelles complex 2 subunit 1)
- Sod2 (superoxide dismutase 2)
- Cd63 (Cd63 molecule)
- Lyst (lysosomal trafficking regulator)
- Olr59 (olfactory receptor 59)
- Gabrb3 (gamma-aminobutyric acid type A receptor subunit beta 3)
- Ap1g1 (adaptor related protein complex 1 subunit gamma 1)

GO term: developmental pigmentation
The developmental process that results in the deposition of coloring matter in an organism, tissue or cell.
Identifier: GO:0048066
Parent terms: is a pigmentation
Child terms with annotated genes: pigment metabolic process involved in developmental pigmentation (1); eye pigmentation (13); pigment cell differentiation (32)
